Gene set: PMC8767007-Table 1.XLSX-UP CKD-GSE66494
Species: Homo sapiens
Database: Enrichr library Rummagene signatures
Study: PMC8767007, GSE66494
Set type: gene sets mined from supplementary tables of open-access papers
Resource: https://rummagene.com/

Labelled up (106):
AGAP3, ANXA4, ATP2C1, BTF3, CALR, CASP4, CASP5, CD59, CDKAL1, CITED4, CLDN3, CMTM6, COL4A2, CRYAB, DPYSL2, EIF3C, EIF3CL, EMP1, FOXC2, GDF15, GRN, HNRNPA3, HOMER3, HSP90B1, HSP90B2P,
HYPK, IL27, JPT1, JUND, KCNJ16, KLF16, KRTAP1-1, KRTAP1-3, KRTAP1-4, KRTAP1-5, KRTAP4-1, KRTAP5-10, KRTAP5-2, KRTAP5-4, KRTAP5-7, KRTAP5-8, KTN1, LAMP1, LTB, MANF, MARCKS, MCAT, METAP2, MKNK2, MMP7,
MORF4L1, MYL12A, MYL12B, NDUFAF3, NFE2L1, NNMT, PAM, PIGR, PLSCR1, POLR2J, POLR2J2, POLR2J3, PPDPF, PRSS36, PSMD7, PTMA, R3HDM2, RAD23B, RPLP2, RPS13, RTRAF, S100A10, S100A13, S100A2, SHISA5,
SLC27A1, SNX10, SOX4, SPNS2, SPON2, SPP1, SYNGR2, TMA7, TMA7B, TMEM106C, TMEM127, TMEM9B, TMX1, TNFSF10, TRAM1, TRIB1, TRIM6, TUBA1C, VAT1, VIM, VPS35, VSIG10L, WFDC2, XBP1, YBX1,
YWHAB, YWHAQ, ZFP36L1, ZFP36L2, ZFPM1, ZMPSTE24
